STRd D1 Striosome MSN, allen brain
Homo sapiens, Human Reference Atlas ASCT+B tables

Located in: dorsal striatum
Organ: allen brain
References: https://doi.org/10.64898/2025.12.15.694497

Gene markers (3):
- AC011246.1
- MCTP2 (multiple C2 and transmembrane domain containing 2)
- PDYN (prodynorphin)
